MP_ABNORMAL_THIRD_VENTRICLE_MORPHOLOGY
Mus musculus, MSigDB 2026.2.Mm, Mammalian Phenotype Ontology

any structural anomaly of the narrow cleft inferior to the corpus callosum, within the diencephalon, between the paired thalami; its floor is formed by the hypothalamus, its anterior wall by the lamina terminalis, and its roof by ependyma; it communicates with the fourth ventricle by the cerebral aqueduct, and with the lateral ventricles by the interventricular foramina

Exact source: MP:0000826

Members (80):
Ncoa6, Ccdc39, Ncor1, Slc17a6, E2f5, Myo9a, Bbs4, Apaf1, Slx4, Hsf2, Nek1, Otp, Mkks, Msx1, Pkd1, Rb1, Bbs7, Arhgap35, Sox2, Chd7, Emx2, Nosip, Ssr2, Ulk4, Nfia,
Arnt2, Nme7, Dpcd, Gmnc, Spag6l, Atp1b2, Pfdn5, Lrrc4b, Coro1c, Smarcc1, Mboat7, Otx2, Bbs2, Bola2, Rnd3, Kif6, Map1b, Casp9, Napa, Tuba1a, Wdfy3, Kctd13, Uchl5, Rala, Zic5,
Htt, Celsr2, Bbs1, Sox3, Atxn1l, Psen1, Usp18, Arl2bp, Dscam, Arx, Nfix, Col18a1, Scrib, Vangl2, Sh3pxd2a, Npas3, Dlg5, Mcidas, Ophn1, Myh10, Foxc1, Dhcr7, Cep55, Adamts3, Hsf1,
Naa10, Otx1, Sspo, Fzd3, Cfap43
